Organism: Caenorhabditis elegans
Source: WormBase development annotations

Genes expressed at this stage: WBPaper00040986 (57):
alr-1, ama-1, attf-4, C25D7.10, C50F7.5, cdc-5L, ceh-16, ceh-21, ceh-41, ceh-43, ceh-6, cep-1, cnd-1, dhhc-10, die-1, dsl-1, egl-27, egl-5, elt-1, elt-6, eor-1, F21D5.9, fkh-4, gadr-1, ges-1,
glp-1, lin-26, lin-32, lin-39, lsy-27, mab-5, madf-10, mnm-2, moe-3, myrf-2, nfyb-1, nhr-171, nhr-23, nhr-25, nhr-49, nhr-68, nhr-69, pal-1, pgp-3, pha-4, R144.3, rad-54.L2, rbm-26, saeg-2, sdz-28,
sup-37, swsn-7, tbx-8, tps-2, ttx-3, unc-130, zip-8

Life stage: 336 min post first-cleavage Ce
The time period encompassing the 336th minute post first cleavage at 20 Centigrade with respect to Sulston's lineage tree.
Identifier: WBls:0000447
Parent terms: is a occurrent; is a C. elegans life stage occurring during enclosing embryo; part of enclosing embryo Ce
